Organism: Homo sapiens
Source: Harmonizome dataset Pathway Commons Protein-Protein Interactions
Set type: interacting protein
Association: protein-protein associations from low-throughput or high-throughput protein-protein interaction data
Measurement: association by data aggregation

Genes (181):
ABL1, ACTR1A, ALYREF, ANAPC10, ANKRD34A, ANXA2, AP3B1, ARCN1, ARL1, ARL8B, ASF1A, ASH2L, BACH1, BCAS2, BCL7C, BET1, C1orf35, CAD, CAMSAP3, CCDC59, CDC23, CDC42, CDK2, CELF2, CEP55,
CFL1, CHAF1A, CLASP1, CNOT12, COA5, COL1A1, COX5B, CPSF6, CSE1L, CSNK2B, CTPS1, CUL2, CYSTM1, DAZAP1, DES, DNAJA2, DNAJC9, DYNLL2, ELAVL1, ESS2, FAM3C, FIP1L1, FIS1, FLYWCH1, GATAD2A,
GCN1, GFAP, GIPC1, GNL3L, GSTP1, GTSE1, H1-3, HEY1, HIKESHI, HMGB1, HMMR, HNRNPA1, HOXA9, HOXB9, HOXC8, HOXC9, HSP90AA1, IPO5, KLF16, LDHB, LENG1, LSM14A, LSM2, MAP7D2, MARCKS,
MARK2, MAZ, MED30, MED8, MKI67, MSANTD4, MSX1, MYH10, MYL12A, MYL6, MZT2B, NACA, NCOR1, NEFM, NUP155, NUP50, PDCD6, PDCD7, PLS3, POLR2A, PPIL1, PRC1, PRMT1, PRPF19, PRPF31,
PTBP3, RAB10, RAB1A, RAB23, RAB8B, RABAC1, RAC3, RAE1, RAN, RBFOX2, RBM39, RCBTB1, RER1, RGS2, RNPC3, RPL11, RPL30, RPL35A, RPL38, RPRD1A, RPS10, RPS11, RPS14, RPS19BP1, RPS27,
RPS28, RPS4X, RPS7, SACK1D, SEC16A, SEC24B, SEPTIN9, SERPINE1, SF3B5, SKA3, SMARCA5, SMARCB1, SNAP29, SNRNP35, SNRPA, SNRPE, SNX3, SRI, SRP19, SSBP1, SSRP1, TAF15, TARDBP, TERF2, TF,
TFCP2, THOC2, TIA1, TIMM44, TK1, TMED10, TMPO, TNPO1, TNPO2, TNRC6C, TOPBP1, TP53, TRAF6, TRIM33, TRIP11, TUBA1A, TUBA1C, TUBB, TXN, UBC, UPF1, UPF2, VAT1, WDR41, WDR48,
XPO1, XPO5, YIPF1, YKT6, ZMAT5, ZNF768

Gene list: IER3IP1
immediate early response 3 interacting protein 1. This gene encodes a small protein that is localized to the endoplasmic reticulum (ER) and may play a role in the ER stress response by mediating cell differentiation and apoptosis. Transcription of this gene is regulated by tumor necrosis factor alpha and specificity protein 1 (Sp1). Mutations in this gene may play a role in microcephaly, epilepsy, and diabetes syndrome (MEDS), and a pseudogene of this gene is located on the long arm of chromosome 12. [provided by RefSeq, Dec 2011] (NCBI Entrez Gene Database, 51124)
Link: http://www.ncbi.nlm.nih.gov/gene/51124
